Phenotype: Decreased circulating chenodeoxycholic acid concentration
Species: Homo sapiens
Database: Human Phenotype Ontology gene annotations
Description: A reduced concentration of chenodeoxycholic acid in the blood circulation.
Identifier: HP:0034048
Synonyms: Decreased circulating chenodiol concentration
Parent terms: is a Decreased serum bile acid concentration

Genes with this phenotype in their diseases (1):
- SLC51B (SLC51 subunit beta): bile acid malabsorption, primary, 2 (OMIM:619481, 2/2)
